Compound: SNX-2112
Species: Homo sapiens
Database: Probes & Drugs

Targets (4):
- HSP90AB1 (heat shock protein 90 alpha family class B member 1): biochemical pActivity 8.3; cellular pActivity 8.04
- HSP90B1 (heat shock protein 90 beta family member 1): biochemical pActivity 6.32
- HSP90AA1 (heat shock protein 90 alpha family class A member 1): biochemical pActivity 8.3; cellular pActivity 8.04
- TRAP1 (TNF receptor associated protein 1): biochemical pActivity 6.1
